# MetJ iModulon

Organism: Escherichia coli K-12 MG1655
Source: iModulonDB, dataset precise278
Method: independent component analysis of an RNA expression compendium
Expression variance explained: 0.00%

Member genes:
- metQ (b0197): L-methionine/D-methionine ABC transporter membrane anchored binding protein [Inorganic ion transport and metabolism]
- metI (b0198): L-methionine/D-methionine ABC transporter membrane subunit [Inorganic ion transport and metabolism]
- metN (b0199): L-methionine/D-methionine ABC transporter ATP binding subunit [Inorganic ion transport and metabolism]
- mmuP (b0260): S-methyl-L-methionine transporter [Amino acid transport and metabolism]
- mmuM (b0261): homocysteine S-methyltransferase [Amino acid transport and metabolism]
- hcxA (b0599): hydroxycarboxylate dehydrogenase A [Energy production and conversion]
- ybdL (b0600): methionine-oxo-acid transaminase, PLP-dependent [Amino acid transport and metabolism]
- metK (b2942): methionine adenosyltransferase [Coenzyme transport and metabolism]
- metC (b3008): cystathionine beta-lyase/L-cysteine desulfhydrase [Amino acid transport and metabolism]
- metR (b3828): DNA-binding transcriptional dual regulator MetR [Transcription]
- metE (b3829): cobalamin-independent homocysteine transmethylase [Amino acid transport and metabolism]
- yiiX (b3937): putative lipid binding hydrolase [Function unknown]
- metJ (b3938): DNA-binding transcriptional repressor MetJ [Transcription]
- metB (b3939): O-succinylhomoserine(thiol)-lyase/O-succinylhomoserine lyase [Amino acid transport and metabolism]
- metL (b3940): fused aspartate kinase/homoserine dehydrogenase 2 [Amino acid transport and metabolism]
- metF (b3941): 5,10-methylenetetrahydrofolate reductase [Amino acid transport and metabolism]
- metA (b4013): homoserine O-succinyltransferase [Amino acid transport and metabolism]

Regulator: MetJ
Function: Methionine biosynthesis
Category: Amino Acid and Nucleotide Biosynthesis
Overlap with the known regulon: precision 65%, recall 73%
